striated muscle(WBbt:0005779)
Caenorhabditis elegans, WormEnrichr library Anatomic Associations WormBase 2018

Set type: genes associated with an anatomical structure

Genes (23):
- cwn-1 (Protein Wnt-1)
- efn-2 (Ephrin RBD domain-containing protein)
- egl-18 (Putative transcription factor egl-18)
- egl-20 (Protein Wnt)
- elt-6 (Transcription factor elt-6)
- fkh-2 (Forkhead box protein fkh-2)
- fozi-1 (Formin-homology and zinc finger domains protein 1)
- frpr-4 (G-protein coupled receptors family 1 profile domain-containing protein)
- hlh-1 (Myoblast determination protein 1 homolog)
- hlh-8 (Twist-related protein)
- let-381 (Forkhead box protein F)
- lin-12 (lin-12/Notch intracellular domain)
- mak-1 (MAP kinase-activated protein kinase mak-1)
- miro-1 (Mitochondrial Rho GTPase 1)
- pal-1 (Homeobox protein pal-1)
- pes-1 (Forkhead box protein pes-1)
- pha-1 (F-box domain-containing protein;FTH domain-containing protein)
- pha-4 (Defective pharyngeal development protein 4)
- prmt-1 (Protein arginine N-methyltransferase 1)
- sem-2 (Transcription factor sem-2)
- set-18 (Histone-lysine N-methyltransferase set-18)
- ten-1 (EGF-like domain-containing protein;Teneurin-1;Tox-GHH domain-containing protein)
- unc-130 (Forkhead box protein unc-130)
